Gene list: sry
Organism: Homo sapiens
Source: Harmonizome dataset GeneRIF Biological Term Annotations
Set type: biological term
Association: gene-biological term associations from literature-supported statements describing functions of genes
Measurement: association by literature curation
sex determining region Y. This intronless gene encodes a transcription factor that is a member of the high mobility group (HMG)-box family of DNA-binding proteins. This protein is the testis-determining factor (TDF), which initiates male sex determination. Mutations in this gene give rise to XY females with gonadal dysgenesis (Swyer syndrome); translocation of part of the Y chromosome containing this gene to the X chromosome causes XX male syndrome. [provided by RefSeq, Jul 2008] (NCBI Entrez Gene Database, 6736)

Genes (34):
RPL13A, XIST, SOX3, SOX2, NRG1, CALM1, TSPY1, ZNF274, ROCK1, SOX9, FMR1, NHERF2, PRM2, WDR5, WT1, PLK1, SHOX, TH, POU5F1, SRY, MAS1, HSPA8, DGCR8, TFCP2, TRIM28,
RNASEH2C, FOXL2, RSPO1, DAZ1, GDF15, RPS7, RBMY1A1, SOX11, NR5A1
